# positive regulation of pyroptosis (GO:0140639)

Organism: Mus musculus
Source: miEAA, GO Annotations indirect mature

microRNAs (3):
- mmu-miR-181b-5p
- mmu-miR-706
- mmu-miR-503-5p
